# tRNA wobble base cytosine methylation

Organism: Homo sapiens
Source: Gene Ontology annotations
Aspect: biological process
Evidence codes: IBA biological aspect of ancestor; IDA direct assay

The process in which the base of cytosine at position 34 in the anticodon of a tRNA is post-transcriptionally methylated at the C5 position.

Genes annotated directly (2):
- NSUN2 (NOP2/Sun RNA methyltransferase 2): involved in, IBA
- NSUN3 (NOP2/Sun RNA methyltransferase 3): involved in, IDA PMID:27214402; IDA PMID:27356879; IDA PMID:27497299; IBA

Identifier: GO:0002127
Synonyms: wobble position m5C biosynthesis
Parent terms: is a tRNA wobble cytosine modification; is a tRNA C5-cytosine methylation
